Organism: Homo sapiens
Source: Harmonizome dataset DISEASES Text-mining Gene-Disease Association Evidence Scores
Set type: disease
Association: gene-disease associations from automated text-mining of biomedical literature
Measurement: association by text-mining

Genes (693):
RNASE3, MS4A2, HRH1, IL5, PFN4, PDC, CD4, IL4, RENBP, PFN1, PFN2, TAC1, CD79A, PTGDR2, PDCL, TSLP, ICAM1, PTGDS, ALB, NPS, SLC5A8, FLG, EPX, CCR3, CSF2,
CYSLTR2, KNG1, MUC5B, CCL17, FOXP3, GATA3, SCGB1A1, RNASE2, FLNC, IL4R, YBX2, TNF, PDZD11, VCAM1, BPIFA1, IL13, CMA1, FCER2, FCER1A, LYZ, IL1B, VIP, IGHE, PRTN3, HRH4,
MPO, CCL11, TBX21, CCL24, CCL13, OAF, MRPL4, STAT6, HTRA3, CXCL8, LOXL1, TGFB1, ALOX5, CYSLTR1, LGR5, TBXA2R, SLC25A46, NGF, PCLAF, DCXR, MINDY3, LTC4S, NR3C1, PTGDR, TRPV1,
SYK, LTF, CCL22, TLR4, SEPTIN3, CRP, TLR9, MED28, CCL26, IL33R, TIMD4, TLR2, SDAD1, CFTR, HRH2, CLC, ITGAM, IK, CD86, CLCN3, CD68, SELE, POMC, TAS2R4, PTGS1,
F2RL1, CD80, NAA50, CALCA, CD63, IL10, PRAMEF10, TPT1, LRRC32, CARD17P, AQP5, PTGS2, ADAM33, MUC2, SCP2, CD19, CSN1S1, IL16, KCNE4, BTK, ACR, CCR5, NPY, CD40, IL2RA,
ELANE, TMEM45A, HNMT, INS, ALK, OR10T2, SPEF2, TPM1, JUN, NCAM1, HLA-DRB4, NELFCD, PXYLP1, AADACL3, MMP9, TACR1, IL6, PDE5A, IL17A, CLCA1, IL31, HSF4, KRTAP1-3, KRTAP1-1, PTPRN2,
HLA-DRB5, SNRPD1, SELL, C5AR1, TSPO, NOS2, CCR8, TIMP1, CLTA, TNFSF4, TUBA3C, EMSY, DPT, DEFB1, OR10R2, ATP12A, ATP4A, FOXJ1, TAS2R30, CXCL6, PHF11, IFNG, CXCL10, TRPA1, IL3,
FADS2, FLNA, HLA-DRB1, HDC, MIR187, TMEM232, CTLA4, CD40LG, RORC, ACE, IL33, TLR6, LEAP2, HLA-G, CAMP, TLR7, HRH3, SOCS5, ACTB, CCL8, PSMB4, IL18, F2, NOD1, TAS2R14,
IFNGR1, EDNRA, IL32, ACTG1, DPCD, CLDN1, MUC7, RAX2, PRRC2A, SOD2, CCL2, CLDN7, ALPG, DNAH11, ALPP, ALPL, SIGLEC8, CHRM3, TRPM8, HLA-DQB1, MIPOL1, BDNF, EBI3, PER1, IL17RB,
CSF2RA, FADS1, IL13RA1, WASHC2C, DEFB4A, PARM1, NOS3, IL2, IL1A, HLA-DQB3, SCGB3A2, SCG2, S100A7, ORMDL3, PPP1R12B, CA4, SERPINE2, CCR1, TLR8, CXCL5, LORICRIN, CCL5, SOCS3, CHIA, TPSAB1,
NAGS, IQGAP3, ZFPM1, PKD1L1, ASNS, CXCR3, MMP23B, ADRB2, ZRANB2, CCL4, PPIG, BRI3, HPGDS, GBP5, CYP3A4, CCR2, LEP, CD276, NARS1, CCL27, MIRLET7E, GAS6, NDUFS4, CPLX4, TRIM39,
GAPDH, SFTPA2, CD69, MXD3, HBA2, HLA-C, SART1, IL9, PLG, PLA2G1B, TCHH, WDFY2, CAT, SLPI, ORAI1, RIT2, CTH, SERPINB11, CALML5, MID2, FN1, ARHGEF25, DNAI1, PALD1, OR10K2,
NME7, SCYL1, FGA, ADSL, MMP2, DYNLT1, DNASE1, FRMD6, HAND1, LILRA2, SETDB2, CD300LF, CXCL11, PTAFR, LTB4R, ACP3, P4HTM, HAND2, NEUROD1, CEACAM8, MINK1, CCL20, NAAA, ADGRG6, EDC3,
NT5C2, TIMP2, WNT2B, KIF5C, CHIT1, MUC19, GPX5, LSM4, GPX4, IL7R, DEXI, TERF2, PPT1, CD209, ZBTB10, IL18R1, COL6A5, GUSB, GPX1, POSTN, STAT3, PRPF19, TNFRSF14, SPAG16, ITGA4,
ADAT3, CD1C, RELA, HRK, ITSN2, SELP, CXCR1, PI15, AICDA, MGP, IDO1, MAPK14, LARS1, CD22, SLC75A1, IGLV3-10, OR5K2, DNAH5, ARRB1, CCL7, OR4F29, PGBD1, OR2AG1, NFKBIA, ITGAL,
PRF1, AK7, SEMA3A, CCL3, ATAD3A, HLA-A, SFTPA1, METAP2, PPBP, CTC1, CDIP1, TNS3, RORA, PHIP, CTRL, SNRPD2, AOAH, LCMT2, SEPTIN2, FCGR2B, LTA, TNKS, EHF, KLK1, IGHG2,
CCL19, GLYATL1, STING1, MANEAL, NPSR1, NACA, GSDMA, DNAI2, ELP2, OCLN, SLC6A20, FASLG, RIPK2, CCL14, GOLIM4, FCGR1BP, IRAK4, GCOM1, NDUFB9, DYNC2H1, MTR, IL23R, TNFRSF4, ADH5, CHURC1,
NUTF2, IL1RN, CD9, IVD, SELENOM, SIGLEC14, RNASE7, HP, PDLIM2, CXCL9, IGLV9-49, TUBE1, MUC4, PGRMC1, CYP2B6, CYS1, NCOA1, MUC6, CHD7, GOLPH3, MAEA, EMC3, GJB6, ARHGEF7, GYPA,
FOXE1, DHX29, TACR2, KRT13, EFTUD2, ALOX15, ATP6V0A2, LYVE1, MUC1, MOCS3, UBXN11, LDHA, C1orf167, BCAS4, IRF6, CHD2, SEPTIN11, PTPN14, LAMB1, ZCCHC7, ATP8A2, PPP1R9B, SERPINB4, SLC25A16, CLPB,
UNC119, DDX24, CR1, CLPP, MRO, C3AR1, PDE4A, JCHAIN, GZMB, TCOF1, PHLDB1, ITK, TNFSF8, CST1, RARS1, IFT122, RIN1, DNAJC16, SLC22A7, FGFR2, LAG3, ICAM4, SHH, SUCLG1, DPM1,
UCHL1, CCDC26, KDM2B, CHD1L, NOL9, IFNLR1, YJU2B, ARHGEF16, ASIC3, GSTP1, WDR11, CCL4L2, SNX9, CCL4L1, SPINT2, HOXA2, EXT1, CSF3, PDPN, DEFA5, F9, TIA1, CDON, ZBTB7A, TBX22,
IFI30, KMT2A, MMUT, FGFR3, HIRA, OCM2, TAC3, CYP51A1, DNAH9, OCM, PTER, S100A9, FAP, NOTCH1, DPEP1, SMC1A, PAF1, FAM20C, POLB, ADNP, PTK2B, SUMF2, MRPL49, HES4, SIX6,
IGBP1, GJA3, TACR3, PROKR2, NANP, POLL, SIX4, NCF1C, NPTN, CD248, GM2A, ELF3, TOX, RD3, KIF21A, MTSS1, CD99, SP7, DOCK8, RING1, GART, CARD9, FGF9, LAMP3, PROK2,
NCF1, HCLS1, HPR, HOXA1, TUB, ADRA1D, GCLM, HELT, FLCN, SLC5A5, MED12, IL1R2, ECE1, STAT1, BMP4, TIMP4, CD8B, VASP, ACOT13, ABCB4, NKX6-2, RPS6KA1, NOD2, EDN1, CYP2D7,
GNS, SIX3, CLNK, AVP, NFATC1, PDLIM7, EEF2, LY75, PIK3C2A, DEFB104B, CDK11A, CYP2D6, SALL4, SIX1, KISS1R, MCM8, KISS1, F13A1, CYP21A2, ALLC, BGN, TBX1, FGF8, RTN4R, FGFR1,
TRAC, IDUA, E2F4, TUBA1A, DLL1, ANOS1, TPO, ZEB2, WNT1, POR, FLT4, PTPRC, CD46, MLX, C4A, FGF19, PIDD1, DECR1, CD55, PPP1R12A, FTL, FTH1, CD7, CD59, SAA1,
SYP, GHRL, FUT4, DHFR, C3, CBS, TIMP3, GRP, UPK2, FUS, GHRH, CD164, AMH, PANX2, PTPA, GPS1, TAC4, CD38, RETREG1, GJB2, CCL21, DACT3, CKLF, PTPN3, CD84,
SPINK5, IL3RA, F8, OSBP, IL19, MC5R, GNAS, MST1R, PAX2, HES5, ASRGL1, ABCB1, C1orf174, ICAM2, IL23A, MMP7, KCNA4, PRNT

Gene list: nose disease
